Organism: Rattus norvegicus
Source: Rat Genome Database disease ontology annotations
Evidence codes: ISO sequence orthology

Genes annotated directly (2):
- Cit (citron rho-interacting serine/threonine kinase): ISO from ClinVar PMID:25741868
- Cpap (centrosome assembly and centriole elongation protein): ISO from ClinVar PMID:15793586

Further genes annotated to more specific terms (3):
Katnb1, Myh11, Nde1

Disease: microlissencephaly
A lissencephaly characterized by lissencephaly in combination with severe congenital microcephaly.
Identifier: DOID:0112234
Synonyms: microlissencephalies
Parent terms: is a lissencephaly
Child terms with annotated genes: lissencephaly 4 (2); lissencephaly 6 (1)
